Organism: Xenopus tropicalis
Source: Alliance of Genome Resources disease annotations
Evidence codes: IEA electronic annotation

Associated genes (1):
- gnpnat1 (glucosamine-phosphate N-acetyltransferase 1): implicated via orthology, IEA based on GNA1 (Sce)

Further genes annotated to more specific terms (1):
mbtps2

Disease: keratosis follicularis spinulosa decalvans
A keratosis pilaris atrophicans that is characterized by scarring alopecia of the scalp, eyebrows, and axillae, sometimes associated with photophobia and keratoderma.
Identifier: DOID:0080753
Parent terms: is a keratosis pilaris atrophicans; is a keratosis follicularis
Child terms with annotated genes: X-linked keratosis follicularis spinulosa decalvans (1)
